Organism: Caenorhabditis elegans
Source: WormEnrichr library Coexpression Predicted GO Biological Process 2018
Set type: genes predicted for the term from their co-expression with genes already linked to it

Genes (199):
aat-6, AC3.5, acdh-1, acn-1, acox-1.4, acox-1.6, act-1, act-5, acy-3, adt-2, agmo-1, ahcy-1, alp-1, apm-1, apy-1, aqp-7, asb-2, asg-2, asp-13, asp-2, B0303.11, bar-1, bas-1, bcat-1, bckd-1B,
bed-3, bli-3, blmp-1, bre-1, bus-24, bus-4, bus-8, C14H10.3, C18B2.5, C26B9.5, C31H5.6, C38H2.2, C45E5.1, catp-5, catp-7, cblc-1, cept-1, col-128, cpna-1, cpr-5, cpz-2, csq-1, ctsa-2, ctsa-3.1, daf-22,
dhcr-24, dhgd-1, dhs-28, dpy-13, dpy-4, dpy-5, dpy-8, ech-5, ech-6, eelo-2, elo-1, elo-2, elo-3, erm-1, etfa-1, ets-4, F09E5.3, F35C8.5, F35H10.10, F56F10.1, fbl-1, flor-1, folt-2, fozi-1, fshr-1,
fut-8, gas-1, gcp-2.1, glf-1, gly-5, got-1.2, gpd-2, grd-5, gsnl-1, gta-1, haao-1, hach-1, haf-4, haf-9, hpd-1, hphd-1, hpo-8, hyl-2, inx-16, K02G10.5, K12H4.7, kat-1, kgb-1, ldp-1, let-754,
lev-11, lin-29, lin-42, lon-3, lon-8, mans-2, mca-2, mdh-2, mec-5, meic-1, mlc-1, mlt-10, mlt-7, mnr-1, mthf-1, mtrr-1, mup-2, mxl-3, myrf-1, nas-37, ndus-8, nekl-3, nhr-8, nhx-2, nhx-3,
nhx-8, nhx-9, nkb-3, nspg-6, oatr-1, pat-12, pat-2, pcp-1, pcp-2, pcp-3, pcp-4, pept-1, pfn-2, pgp-3, phb-1, pmt-1, pmt-2, ptr-1, ptr-18, qua-1, R07E3.1, R102.4, rack-1, ram-2, rig-6,
rol-6, rpl-3, rpl-6, rps-15, rps-7, sams-1, sdha-1, slc-36.2, sma-5, smp-2, snf-3, soc-2, spl-1, sptl-1, sqt-1, sqt-2, srdh-1, srf-3, strt-10, suro-1, T06A4.3, T16G12.1, tatn-1, tdo-2, tmem-135,
tnt-2, tpi-1, trak-1, tufm-1, unc-15, unc-27, vha-1, vha-12, vha-14, vha-16, vha-20, vha-4, vha-5, vha-6, wah-1, Y32F6A.4, Y32F6B.1, Y47G6A.19, Y7A5A.1, ZC434.9, zip-3, zipt-13, zipt-2.1, zmp-2

Set: methionine metabolic process (GO:0006555)
